GO term: negative regulation of synaptic vesicle recycling
Species: Homo sapiens
Database: Gene Ontology annotations
Description: Any process that stops, prevents or reduces the frequency, rate or extent of synaptic vesicle recycling.
Identifier: GO:1903422
Synonyms: down regulation of synaptic vesicle recycling; down-regulation of synaptic vesicle recycling; downregulation of synaptic vesicle recycling
Parent terms: is a negative regulation of transport; is a regulation of synaptic vesicle recycling
Regulates: negatively regulates synaptic vesicle recycling
Aspect: biological process
Evidence codes: IEA electronic annotation

Genes annotated directly (1):
- STX1B (syntaxin 1B): involved in, IEA
